# cellular response to hydroperoxide

Organism: Saccharomyces cerevisiae S288C
Source: Gene Ontology annotations
Aspect: biological process
Evidence codes: IMP mutant phenotype

Any process that results in a change in state or activity of a cell (in terms of movement, secretion, enzyme production, gene expression, etc.) as a result of a hydroperoxide stimulus. Hydroperoxides are monosubstitution products of hydrogen peroxide, HOOH.

Genes annotated directly (1):
- TSA1 (thioredoxin peroxidase TSA1): involved in, IMP (causally upstream of protein polymerization; causally upstream of identical protein binding) PMID:15163410

Identifier: GO:0071447
Parent terms: is a response to hydroperoxide; is a cellular response to oxidative stress; is a cellular response to oxygen-containing compound
